congenital hypomyelinating neuropathy 1
Xenopus tropicalis, Alliance of Genome Resources disease annotations

A congenital hypomyelinating neuropathy that has material basis in homozygous or heterozygous mutation in the EGR2 gene on chromosome 10q21.

Identifier: DOID:0110195
Synonyms: Charcot-Marie-Tooth disease, demyelinating, type 4E; Charcot-Marie-Tooth disease type 4E; Charcot-Marie-Tooth Neuropathy, Type 4e; CHN1; CMT4E; Hypomyelination, severe congenital
Parent terms: is a Charcot-Marie-Tooth disease type 4; is a autosomal dominant disease; is a autosomal recessive disease; is a congenital hypomyelinating neuropathy
Evidence codes: IEA electronic annotation

Associated genes (1):
- egr2 (early growth response 2): implicated via orthology, IEA based on EGR2 (Hsa), Egr2 (Mmu)
